Organism: Caenorhabditis elegans
Source: Alliance of Genome Resources disease annotations
Evidence codes: IEA electronic annotation

Associated genes (1):
- C11D2.7 (PUA domain-containing protein): implicated via orthology, IEA based on MCTS1 (Hsa)

Disease: immunodeficiency 118
A primary immunodeficiency disease that is characterized by increased susceptibility to the development of disseminated mycobacterial infections in infancy, notably after BCG vaccination and that has material basis in hemizygous mutation in the MCTS1 gene on chromosome Xq24.
Identifier: DOID:0061084
Synonyms: IMD118; Immunodeficiency 118, mycobacteriosis; Immunodeficiency 118, mycobacteriosis, X-linked recessive
Parent terms: is a X-linked recessive disease; is a primary immunodeficiency disease
